Foot-and-mouth disease virus (strain C1-Santa Pau): curated Gene Ontology annotations
Source: UniProt-GOA
Evidence codes: EXP inferred from experiment; IDA direct assay; ISS sequence or structural similarity

positive stranded viral RNA replication (biological process, GO:0039690)
- P03311 (Genome polyprotein): involved in, IDA PMID:16216271

symbiont-mediated activation of host autophagy (biological process, GO:0039520)
- P03311: involved in, ISS

symbiont-mediated suppression of host translation initiation (biological process, GO:0039606)
- P03311: involved in, ISS

host cell cytoplasm (cellular component, GO:0030430)
- P03311: located in, ISS

host cell endoplasmic reticulum membrane (cellular component, GO:0044167)
- P03311: located in, ISS

host cell nucleus (cellular component, GO:0042025)
- P03311: located in, ISS

5'-3' RNA polymerase activity (molecular function, GO:0034062)
- P03311: enables, EXP PMID:25903341

RNA binding (molecular function, GO:0003723)
- P03311: enables, IDA PMID:16216271

ribonucleoside triphosphate phosphatase activity (molecular function, GO:0017111)
- P03311: enables, ISS
